GO term: dendritic cell homeostasis
Species: Danio rerio
Database: Gene Ontology annotations
Description: The process of regulating the proliferation and elimination of dendritic cells such that the total number of dendritic cells within a whole or part of an organism is stable over time in the absence of an outside stimulus.
Identifier: GO:0036145
Parent terms: is a leukocyte homeostasis
Aspect: biological process
Evidence codes: ISS sequence or structural similarity

Genes annotated directly (1):
- gpr183a (G protein-coupled receptor 183a): involved in, ISS
